GO term: titin binding
Species: Mus musculus
Database: Gene Ontology annotations
Description: Binding to titin, any of a family of giant proteins found in striated and smooth muscle. In striated muscle, single titin molecules span half the sarcomere, with their N- and C-termini in the Z-disc and M-line, respectively.
Identifier: GO:0031432
Parent terms: is a cytoskeletal protein binding
Aspect: molecular function
Evidence codes: IBA biological aspect of ancestor; IEA electronic annotation; IPI physical interaction; ISO sequence orthology; ISS sequence or structural similarity

Genes annotated directly (6):
- Ankrd1 (ankyrin repeat domain 1): enables, IPI with UniProtKB:A2ASS6 PMID:18310072; IEA; ISO
- Capn3 (calpain 3): enables, ISS; ISO; IEA
- Camk2d (calcium/calmodulin-dependent protein kinase II, delta): enables, ISO
- Trim63 (tripartite motif-containing 63): enables, ISO
- Ankrd2 (ankyrin repeat domain 2): enables, IPI with UniProtKB:A2ASS6 PMID:18310072
- Tcap (titin-cap): enables, IBA; IEA; ISO

Genes annotated directly: enables, IEA; ISO (6):
- Actn2 (actinin alpha 2)
- Ankrd23 (ankyrin repeat domain 23)
- Calm1 (calmodulin 1)
- Calm2 (calmodulin 2)
- Calm3 (calmodulin 3)
- Obscn (obscurin, cytoskeletal calmodulin and titin-interacting RhoGEF)
